# PMC4429043-NIHMS635275-supplement-supplement 1.pdf-8-SKIL SKIL

Organism: Homo sapiens
Source: Enrichr library Rummagene transcription factors
Set type: gene sets mined from supplementary tables of open-access papers
Resource: https://rummagene.com/

Genes (57):
ABCC2, AGR2, APOBEC3B, APOBEC3D, APOBEC3F, APOBEC3G, APOBEC3H, ARHGEF16, ARHGEF3, ARTN, CALR, CCND1, CD82, CDC42BPG, CLCA2, CTSD, CTSH, CYP26B1, DOK4, FOXF2, GJB5, GLTP, IER3, IER5, INAVA,
IRX4, KIAA0513, KIF26A, KLK6, KRT6A, KRT6B, KRT6C, LTB4R, MKNK2, MTURN, NFKBIA, NHERF1, PDGFA, PDLIM7, PDZD2, PHLDA3, PIM1, PLXNA2, PPP1R13L, PPP1R14C, RHOB, SFN, SIPA1, SLC1A3, SMAD3,
TCAF2, TCAF2C, TMEM54, TP53I11, TUBB4B, TUBB6, ULK1

Study: PMC4429043
